Transcription factor: ZNF239 (zinc finger protein 239)
Species: Homo sapiens
Database: ChEA3 tissue library, hematopoietic
Content: genes co-expressed with the factor in samples of this tissue

Co-expressed genes (300):
RP11-443B9.1, LA16C-306E5.2, HFM1, MKRN5P, ZNF616, CAPSL, CTB-55P19.1, ZNF177, C5orf67, RP5-1173I20.1, IGHV3-41, RP11-814E24.3, PIERCE2, PPIEL, EFCAB7, EIF4A2P3, OR51A5P, RP11-613F22.7, PA2G4P3, RP11-391J13.1, RP11-9J18.1, SH3BP4, COL24A1, IGHV3OR16-11, NIFKP6,
SIRT3, SCB-64M4.1, ZSCAN32, HAUS1P2, ZSCAN23, HGH1, MTND2P32, BMP8A, BOD1, TBCK, RP11-166B14.1, MTND1P6, PSEN1, IQCB1, LSM3P3, EIF4BP1, CTB-49A3.1, RP11-317G22.2, CINP, VDAC1P2, AP000889.2, RP5-966M1.7, TMCC1, GS1-124K5.7, BCAP31P2,
SS18L1, RP11-61N20.3, MSL3, RP11-347H15.2, AC013264.1, LMBR1, RP5-864K19.6, HNRNPA1P11, C2orf78, DLG1, NELL1, BLNK, SLC25A33, RP4-740C4.5, ZNF71, MPZL1, FAM238B, CTD-2206G10.2, CCDC152, TCF24, NAP1L4P1, RP11-667M19.1, RAB14, OTOP3, ADH5,
RP11-102D18.1, RP11-96L14.8, RP11-12D5.2, NDUFAF7, MTCO1P20, RPL13AP23, ABHD17AP8, FGF7P2, OR8X1P, RP11-10F11.3, RBMY2HP, RPS27P12, RP3-344J20.1, AP000351.13, RP11-195C7.3, CTD-3051L14.14, RP11-630H24.4, TSPY12P, C8B, RP5-925F19.1, WASF5P, RP11-756P10.1, RP11-419L9.1, PPP2R2DP1, AC073135.4,
RP11-44K6.5, RP13-75G22.1, RP11-822E23.5, PRSS41, RP11-137L10.5, BPIFA1, ECEL1P3, OR2K2, DUX4L51, RP11-66C24.1, SCN2A, TRIM51G, RP11-358N4.3, RP11-685B14.3, OR8B2, RP11-635O16.1, NMNAT1P3, MTCO1P43, RARRES2P7, RPL36AP6, RP11-598G2.1, OR5B19P, CCDC32, AC004837.3, RPL21P112,
LINC02572, RP11-157K17.5, RP11-108A14.2, OR7A3P, CYSTM1, SNRPCP17, HENMT1, SLC25A18P1, ARGFXP1, OR4A12P, AL590762.7, GS1-541M1.2, NKX3-1, RP11-312J18.7, ANKRD20A10P, FER, RP11-331H2.3, EDDM3A, OR6Q1, KCNA4, ASS1P2, HNF4A, AC009947.5, NKTR, UGT1A4,
OR2T10, ETS1, GLUD1P4, IRX1P1, SYNDIG1L, AC000077.2, CTB-47B8.5, B3GNT2, SPACA4, FOSL1P1, TLR12P, RP11-63N3.2, CALM2P1, GAPDHP56, PMVK, NUP88, RP11-20B24.3, RP11-512M8.5, SMCP, USP44, OR4X2, RP11-264F23.1, VN1R11P, RP11-220I1.4, LMOD3,
VIM2P, ACKR4, KRTAP4-11, AHNAK2, ZNHIT1P1, KPNA3, RP11-573D15.1, RP11-790I12.3, MTCO1P31, RP5-1028K7.3, UBE2L4, OR2B3, PBX2P1, ENPP7P1, ZNF648, AC138035.3, MT4, C3orf36, TAS2R60, CEACAMP8, CABCOCO1, CTD-2350C19.5, ADGRA1, ZBTB2, SAMD4A,
MTND2P14, MACO1, CR392000.1, FAM201B, CTD-2353N24.1, HMGN2P16, CHCHD2P1, PA2G4P1, PDCL2, KRT8P25, RPL23AP61, RP11-393I2.2, MRPS5P3, NEK2P2, RP11-163O19.11, HNRNPA1P38, MTCO1P56, RP11-529A4.5, HOMER2P2, AC068135.1, MTCO3P41, RP11-345K20.2, VRK2, CYP1D1P, CHCHD3P2,
CTA-444M12.3, MIOXP1, RP11-284L19.1, RP11-715G15.2, OR7E2P, PLD5, GPR19, PSMA2P3, MYORG, AC098592.7, OR2T12, GUCY2GP, XX-FW81066F1.2, RP11-241F15.5, CD200R1L, TMEM232, RP11-857B24.2, URGCP, RP5-964H19.2, HYCC1, RP11-415K20.1, RP11-1281K21.9, RP11-618M23.1, RP1-85D24.1, RP11-159K7.1,
GOLGA2P1, RP11-599B13.6, RP11-240G22.1, RP1-253B10.1, RP11-756P10.7, CSN3, VN1R69P, UTP14C, C1DP3, NIT2, SRIP3, RP11-22C11.1, RP11-356M20.1, GAPDHP49, RP11-545A16.3, TRIM13, PRDX4P1, TBX22, COLQ, CDIPTOSP, OR5H14, MTCO3P45, NEFMP1, RP11-792A8.1, SLC28A1,
CTD-2119L1.1, HSFY1, RPL24P7, CIMAP1D, CD38, LIX1L, RP1-85D24.2, FANK1, CCDC34P1, PANX1, EIF2D, RP11-577N1.2, APOOP2, PRSS22, CLIC6, RP11-104C4.6, RP11-3J11.1, KCTD2, SHPRH, SPDYE5, RPL22P11, RP11-351E7.2, ZBTB14, PLGRKT, RAMP3
